Set: MP_ABNORMAL_VISCERAL_ENDODERM_PHYSIOLOGY
Species: Mus musculus
Database: MSigDB 2026.2.Mm, Mammalian Phenotype Ontology
Description: any functional anomaly of the primitive endoderm-derived tissue which remains in contact with and surrounds the extra-embryonic ectoderm and the epiblast and provides signals for the differentiation and patterning of the epiblast; a small number of visceral endoderm cells also contribute to the endoderm of the embryonic gut
Exact source: MP:0012028

Members (11):
Exosc1, Foxd3, Arhgef7, Amot, Gdf3, Rax, Gt(ROSA)26Sor, Nckap1, Pikfyve, Rac1, Prickle1
